# Rcor1

Organism: Mus musculus
Source: miEAA, TransmiR Transcription factors precursor

microRNAs (123):
mmu-let-7i mmu-mir-101c mmu-mir-107 mmu-mir-12186 mmu-mir-12196 mmu-mir-12197 mmu-mir-12201 mmu-mir-142b mmu-mir-144 mmu-mir-146b mmu-mir-151 mmu-mir-186 mmu-mir-190b mmu-mir-1933 mmu-mir-1946b mmu-mir-1955 mmu-mir-1966 mmu-mir-1968 mmu-mir-21a mmu-mir-22 mmu-mir-223 mmu-mir-26b mmu-mir-3060 mmu-mir-3068 mmu-mir-3091
mmu-mir-3103 mmu-mir-3109 mmu-mir-33 mmu-mir-3473e mmu-mir-3572 mmu-mir-361 mmu-mir-3620 mmu-mir-378a mmu-mir-423 mmu-mir-451a mmu-mir-486a mmu-mir-5100 mmu-mir-5103 mmu-mir-5107 mmu-mir-5122 mmu-mir-5135 mmu-mir-5618 mmu-mir-5620 mmu-mir-5625 mmu-mir-5710 mmu-mir-6236 mmu-mir-6244 mmu-mir-6347 mmu-mir-6369 mmu-mir-6374
mmu-mir-6397 mmu-mir-6399 mmu-mir-6409 mmu-mir-652 mmu-mir-6541 mmu-mir-677 mmu-mir-686 mmu-mir-688 mmu-mir-6898 mmu-mir-6904 mmu-mir-6905 mmu-mir-6907 mmu-mir-6912 mmu-mir-6913 mmu-mir-6921 mmu-mir-6922 mmu-mir-6924 mmu-mir-6928 mmu-mir-6929 mmu-mir-6939 mmu-mir-6951 mmu-mir-6958 mmu-mir-6961 mmu-mir-6962 mmu-mir-6966
mmu-mir-6967-1 mmu-mir-697 mmu-mir-6980 mmu-mir-6981 mmu-mir-6984 mmu-mir-6996 mmu-mir-6998 mmu-mir-6999 mmu-mir-700 mmu-mir-7001 mmu-mir-7011 mmu-mir-7012 mmu-mir-7016 mmu-mir-7019 mmu-mir-7021 mmu-mir-7024 mmu-mir-7028 mmu-mir-7031 mmu-mir-7036b mmu-mir-7037 mmu-mir-7049 mmu-mir-7050 mmu-mir-7059 mmu-mir-7063 mmu-mir-7069
mmu-mir-707 mmu-mir-7077 mmu-mir-7078 mmu-mir-7081 mmu-mir-7084 mmu-mir-7115 mmu-mir-7227 mmu-mir-7647 mmu-mir-7650 mmu-mir-7651 mmu-mir-7660 mmu-mir-7663 mmu-mir-7676-2 mmu-mir-7677 mmu-mir-7679 mmu-mir-7683 mmu-mir-7687 mmu-mir-7b mmu-mir-8090 mmu-mir-8106 mmu-mir-8112 mmu-mir-8116 mmu-mir-92b
